Organism: Xenopus laevis
Source: Gene Ontology annotations
Aspect: molecular function
Evidence codes: IEA electronic annotation; ISS sequence or structural similarity

Genes annotated directly (3):
- mars1.L (methionyl-tRNA synthetase 1 L homeolog): enables, IEA
- mars1.S (methionyl-tRNA synthetase 1 S homeolog): enables, IEA; ISS
- mars2.L (methionyl-tRNA synthetase 2, mitochondrial L homeolog): enables, IEA

GO term: methionine-tRNA ligase activity
Catalysis of the reaction: ATP + L-methionine + tRNA(Met) = AMP + diphosphate + L-methionyl-tRNA(Met).
Identifier: GO:0004825
Synonyms: methionyl-tRNA synthetase activity
Parent terms: is a aminoacyl-tRNA ligase activity
